# positive regulation of protein localization to synapse

Organism: Mus musculus
Source: Gene Ontology annotations
Aspect: biological process
Evidence codes: IEA electronic annotation; ISO sequence orthology

Any process that activates or increases the frequency, rate or extent of protein localization to synapse.

Genes annotated directly (4):
- Nlgn1 (neuroligin 1): involved in, ISO
- Nlgn3 (neuroligin 3): involved in, ISO
- Nlgn2 (neuroligin 2): involved in, ISO; IEA
- Mapt (microtubule-associated protein tau): involved in, ISO

Identifier: GO:1902474
Synonyms: positive regulation of protein localisation to synapse; up regulation of protein localisation to synapse; up regulation of protein localization to synapse; up-regulation of protein localisation to synapse; up-regulation of protein localization to synapse; upregulation of protein localisation to synapse
Parent terms: is a regulation of protein localization to synapse; is a positive regulation of protein localization
Regulates: positively regulates protein localization to synapse
